# negative regulation of axon extension involved in axon guidance (GO:0048843)

Organism: Mus musculus
Source: miEAA, GO Annotations indirect mature

microRNAs (83):
- mmu-let-7b-5p
- mmu-miR-1187
- mmu-miR-1192
- mmu-miR-1195
- mmu-miR-1198-5p
- mmu-miR-1199-5p
- mmu-miR-124-3p
- mmu-miR-136-5p
- mmu-miR-139-5p
- mmu-miR-142a-3p
- mmu-miR-146a-5p
- mmu-miR-149-5p
- mmu-miR-15a-5p
- mmu-miR-16-5p
- mmu-miR-17-5p
- mmu-miR-181a-5p
- mmu-miR-190a-5p
- mmu-miR-1941-3p
- mmu-miR-1946a
- mmu-miR-1946b
- mmu-miR-19b-3p
- mmu-miR-200a-3p
- mmu-miR-24-3p
- mmu-miR-26a-5p
- mmu-miR-27a-3p
- mmu-miR-297a-5p
- mmu-miR-297b-5p
- mmu-miR-297c-5p
- mmu-miR-301b-3p
- mmu-miR-3078-5p
- mmu-miR-3082-5p
- mmu-miR-3089-5p
- mmu-miR-3092-3p
- mmu-miR-30e-5p
- mmu-miR-3104-3p
- mmu-miR-324-3p
- mmu-miR-340-5p
- mmu-miR-342-3p
- mmu-miR-343
- mmu-miR-344d-3p
- mmu-miR-344e-3p
- mmu-miR-344g-5p
- mmu-miR-3473c
- mmu-miR-34a-5p
- mmu-miR-34b-5p
- mmu-miR-34c-5p
- mmu-miR-362-5p
- mmu-miR-369-3p
- mmu-miR-374b-5p
- mmu-miR-377-3p
- mmu-miR-380-3p
- mmu-miR-410-3p
- mmu-miR-449a-5p
- mmu-miR-449b
- mmu-miR-449c-5p
- mmu-miR-452-3p
- mmu-miR-466a-5p
- mmu-miR-466d-5p
- mmu-miR-466e-5p
- mmu-miR-466h-3p
- mmu-miR-466i-5p
- mmu-miR-466k
- mmu-miR-466l-5p
- mmu-miR-466p-5p
- mmu-miR-495-3p
- mmu-miR-511-3p
- mmu-miR-5123
- mmu-miR-5135
- mmu-miR-541-5p
- mmu-miR-546
- mmu-miR-665-3p
- mmu-miR-675-3p
- mmu-miR-692
- mmu-miR-709
- mmu-miR-742-3p
- mmu-miR-743a-3p
- mmu-miR-743b-3p
- mmu-miR-759
- mmu-miR-764-5p
- mmu-miR-7b-5p
- mmu-miR-804
- mmu-miR-876-5p
- mmu-miR-9-5p
